Organism: Xenopus tropicalis
Source: Alliance of Genome Resources disease annotations
Evidence codes: IEA electronic annotation

Associated genes (3):
- ndufa13 (NADH:ubiquinone oxidoreductase subunit A13): implicated via orthology, IEA based on NDUFA13 (Hsa)
- cbx7 (chromobox 7): marker via orthology, IEA based on CBX7 (Hsa)
- timm44 (translocase of inner mitochondrial membrane 44 homolog): implicated via orthology, IEA based on TIM44 (Sce)

Disease: oncocytic carcinoma of the thyroid
A thyroid gland follicular carcinoma that is characterized by the presence of large cells with eosinophilic granular cytoplasm and pleomorphic nuclei with prominent, eosinophilic nucleoli.
Identifier: DOID:8161
Synonyms: follicular thyroid cancer, Hurthle cell type; Hurthle cell carcinoma of the thyroid; Hurthle cell thyroid neoplasia; oncocytic (Hurthle-cell) carcinoma; thyroid gland Hurthle cell carcinoma; thyroid gland oncocytic carcinoma
Parent terms: is a follicular thyroid carcinoma
